Gene set: Podosome
Species: Homo sapiens
Database: Harmonizome dataset COMPARTMENTS Curated Protein Localization Evidence Scores 2025
Description: An actin-rich adhesion structure characterized by formation upon cell substrate contact and localization at the substrate-attached part of the cell, contain an F-actin-rich core surrounded by a ring structure containing proteins such as vinculin and talin, and have a diameter of 0.5 mm. (Gene Ontology, GO_0002102)
Link: http://amigo.geneontology.org/amigo/term/GO:0002102
Set type: cellular component
Association: protein-cellular component associations by integrating evidence from manual literature curation
Measurement: association by literature curation

Genes (20):
TOX4, BIN2, LPXN, FSCN1, SH3PXD2A, KIF9, AMOTL2, GSN, PHLDB2, PLEC, FLII, SH3PXD2B, ERC1, DBNL, VCAM1, FLNA, ADAM8, FERMT3, SPATA13, ASAP1
